Curated gene-disease associations, DisGeNET
Organism: Homo sapiens

Cerebral Palsy, Rolandic Type: POMC
Cerebral Palsy, Spastic Quadriplegic, 1: GAD1, ADD3, KANK1
Cerebral Palsy, Spastic Quadriplegic, 2: KANK1
Cerebral Thrombosis: SERPINC1, PLAT, VWF
Cerebral Thrombus: SERPINC1, PLAT, VWF
Cerebral calcification: FARSB
Cerebral dysgenesis, neuropathy, ichthyosis, and palmoplantar keratoderma syndrome: SNAP29
Cerebral hemorrhage with amyloidosis, hereditary, Dutch type: APP
Cerebral hypomyelination: RARS1
Cerebrocostomandibular Syndrome: SNRPB
Cerebrocostomandibular-Like Syndrome: SNRPB
Cerebrofaciothoracic Dysplasia: TMCO1
Cerebrooculofacioskeletal Syndrome 2: ERCC2
Cerebrooculofacioskeletal Syndrome 3: ERCC5
Cerebroretinal vasculopathy: TREX1
Cerebrovascular Disorders: EDN1, PLAU
Cerebrovascular Insufficiency: EDN1, PLAU
Cerebrovascular Occlusion: EDN1, PLAU
Ceroid Lipofuscinosis, Neuronal, 7: MFSD8
Ceruloplasmin deficiency: CP, SLC40A1
Cervical Dystonia: DRD5
Cervical Intraepithelial Neoplasia: MTHFR, POU4F1
Cervico-Brachial Neuralgia: SEPTIN9
Charcot-Marie-Tooth Disease, Axonal, Type 2a1: KIF1B
Charcot-Marie-Tooth Disease, Axonal, Type 2n: AARS1
Charcot-Marie-Tooth Disease, Demyelinating, Type 1e: PMP22
Charcot-Marie-Tooth Disease, Dominant Intermediate C: YARS1
Charcot-Marie-Tooth Disease, Dominant Intermediate D: MPZ
Charcot-Marie-Tooth Disease, Recessive Intermediate A: GDAP1
Charcot-Marie-Tooth disease type 2B5: NEFL
Charcot-Marie-Tooth disease type 4B3: SBF1
Charcot-Marie-Tooth disease, Type 1C: LITAF
Charcot-Marie-Tooth disease, Type 1D (disorder): EGR2
Charcot-Marie-Tooth disease, Type 2B1: LMNA
Charcot-Marie-Tooth disease, Type 2B2: MED25
Charcot-Marie-Tooth disease, Type 2D: GARS1
Charcot-Marie-Tooth disease, Type 2I: MPZ
Charcot-Marie-Tooth disease, Type 2J: MPZ
Charcot-Marie-Tooth disease, Type 4A, axonal form: GDAP1, LRSAM1
Charcot-Marie-Tooth disease, Type 4B1: MTMR2
